negative regulation of interleukin-12 production
Bos taurus, Gene Ontology annotations

Any process that stops, prevents, or reduces the frequency, rate, or extent of interleukin-12 production.

Identifier: GO:0032695
Synonyms: down regulation of interleukin-12 production; down-regulation of interleukin-12 production; downregulation of interleukin-12 production; negative regulation of IL-12 production
Parent terms: is a negative regulation of cytokine production; is a regulation of interleukin-12 production
Regulates: negatively regulates interleukin-12 production
Aspect: biological process
Evidence codes: IBA biological aspect of ancestor; IEA electronic annotation; ISS sequence or structural similarity

Genes annotated directly (6):
- THBS1 (thrombospondin 1): involved in, IEA
- CMKLR1 (chemerin chemokine-like receptor 1): involved in, ISS; IEA
- IRAK3 (interleukin 1 receptor associated kinase 3): involved in, IEA
- C1QBP (complement C1q binding protein): involved in, ISS; IEA
- TIGIT (T cell immunoreceptor with Ig and ITIM domains): involved in, IBA; IEA
- ARRB2 (arrestin beta 2): involved in, IEA
